Relations of Homo sapiens MYZAP in curated interaction databases, through Pathway Commons

MYZAP interacts with ACTR3 (BioGRID) [PMID 34079125]; AHSP (IntAct/BioGRID/HPRD) [PMID 16169070]; AMD1 (BioGRID) [PMID 26186194, 28514442, 33961781]; AMOTL1 (HPRD) [PMID 16055720]; ANKHD1 (BioGRID/HPRD) [PMID 16169070]; APOD (IntAct/BioGRID/HPRD) [PMID 16169070]; ARID1A (HPRD) [PMID 16055720]; ARMC5 (BioGRID) [PMID 33961781]; ASB6 (BioGRID) [PMID 28514442, 33961781]; ATG16L1 (BioGRID) [PMID 37689310]; BIN1 (BioGRID) [PMID 26186194, 28514442, 33961781]; BRCA1 (BioGRID) [PMID 22990118]; CAD (HPRD) [PMID 16055720]; CBL (BioGRID) [PMID 36470425]; CCDC68 (BioGRID) [PMID 33961781]; CD19 (BioGRID) [PMID 26186194, 28514442, 33961781]; CDH1 (BioGRID) [PMID 25468996]; CEBPG (IntAct/BioGRID/HPRD) [PMID 16189514]; CEP126 (IntAct/BioGRID/HPRD) [PMID 16169070]; CFDP1 (HPRD) [PMID 16055720]; CHTF18 (HPRD) [PMID 16055720]; COA1 (BioGRID) [PMID 26186194, 28514442, 33961781]; CPNE2 (BioGRID) [PMID 28514442, 33961781]; CPSF1 (HPRD) [PMID 16055720]; CPSF6 (HPRD) [PMID 16055720].
MYZAP interacts with CRCP (BioGRID) [PMID 24981860]; CTDP1 (BioGRID) [PMID 33961781]; DAPK1 (BioGRID) [PMID 29513927]; DDX3X (HPRD) [PMID 16055720]; DGKZ (IntAct/BioGRID/HPRD) [PMID 16169070]; DHX30 (HPRD) [PMID 16055720]; DIAPH1 (HPRD) [PMID 16055720]; DNAAF10 (BioGRID) [PMID 24981860, 28561026]; DXO (BioGRID) [PMID 28514442, 33961781]; DYNLL1 (IntAct) [PMID 20412299]; EPRS1 (HPRD) [PMID 16055720]; FAM168A (BioGRID) [PMID 33961781]; FEM1A (BioGRID) [PMID 33961781]; FTL (BioGRID) [PMID 26186194, 28514442]; GPN1 (BioGRID) [PMID 24981860, 26186194, 28514442, 33961781]; GPN2 (BioGRID) [PMID 26186194, 28514442, 33961781]; GPN3 (BioGRID) [PMID 24981860, 26186194, 28514442, 33961781]; HIGD1B (IntAct/BioGRID/HPRD) [PMID 16169070]; HNRNPK (HPRD) [PMID 16055720]; HNRNPL (HPRD) [PMID 16055720]; HNRNPU (HPRD) [PMID 16055720]; HSPA1A (BioGRID) [PMID 33961781]; HSPA1B (BioGRID) [PMID 33961781]; HSPA2 (BioGRID) [PMID 33961781]; HSPA7 (BioGRID) [PMID 33961781].
MYZAP interacts with HSPA8 (BioGRID) [PMID 33961781]; INPPL1 (BioGRID) [PMID 26186194, 28514442, 33961781]; KLHL13 (BioGRID) [PMID 33961781]; KLHL26 (BioGRID) [PMID 26186194, 28514442, 33961781]; LRRK1 (BioGRID) [PMID 29513927]; LRRK2 (BioGRID) [PMID 29513927]; MCAT (BioGRID) [PMID 26186194]; MED1 (BioGRID) [PMID 24981860]; MED10 (BioGRID) [PMID 24981860]; MED14 (BioGRID) [PMID 24981860]; MED17 (BioGRID) [PMID 24981860]; MED19 (BioGRID) [PMID 24981860]; MED20 (BioGRID) [PMID 24981860]; MED21 (BioGRID) [PMID 24981860, 28514442]; MED22 (BioGRID) [PMID 24981860]; MED26 (IntAct/BioGRID) [PMID 15175163, 24981860]; MED27 (BioGRID) [PMID 24981860]; MED28 (BioGRID) [PMID 24981860, 33961781]; MED30 (BioGRID) [PMID 24981860]; MED4 (BioGRID) [PMID 24981860]; MED6 (BioGRID) [PMID 24981860]; MED7 (BioGRID) [PMID 24981860]; MED8 (BioGRID) [PMID 24981860]; MED9 (BioGRID) [PMID 24981860]; MYBPC3 (IntAct) [PMID 21569246].
MYZAP interacts with MYC (BioGRID) [PMID 35013218]; MYCN (BioGRID) [PMID 35013218]; MYO3A (IntAct/BioGRID/HPRD) [PMID 16169070]; MYO9A (IntAct/BioGRID/HPRD) [PMID 16169070]; NEDD4 (BioGRID/HPRD) [PMID 16055720]; NUDT21 (HPRD) [PMID 16055720]; PDRG1 (BioGRID) [PMID 24981860, 33961781]; PFDN2 (BioGRID) [PMID 24981860]; PHRF1 (BioGRID) [PMID 32460013]; PIH1D1 (BioGRID) [PMID 24981860, 26186194, 28514442, 33961781]; POLR1A (BioGRID) [PMID 24981860]; POLR1B (BioGRID) [PMID 24981860]; POLR1C (BioGRID) [PMID 24981860]; POLR1D (BioGRID) [PMID 24981860]; POLR1E (BioGRID) [PMID 24981860]; POLR1G (BioGRID) [PMID 24981860]; POLR1H (BioGRID) [PMID 24981860]; POLR2A (BioGRID/HPRD) [PMID 16055720, 24981860, 26186194, 28514442, 33961781]; POLR2B (BioGRID/HPRD) [PMID 16055720, 24981860, 26186194, 28514442, 33961781, 35271311]; POLR2C (BioGRID/HPRD) [PMID 16055720, 24981860, 26186194, 28514442, 33961781, 34079125 and 1 more]; POLR2D (BioGRID) [PMID 24981860, 26186194, 28514442, 33961781]; POLR2E (BioGRID/HPRD) [PMID 16055720, 24981860, 26186194, 28514442, 33961781, 35271311]; POLR2F (BioGRID) [PMID 24981860, 26186194, 26496610, 28514442, 33961781]; POLR2G (BioGRID) [PMID 24981860, 26186194, 26496610, 28514442, 33961781]; POLR2H (BioGRID) [PMID 24981860, 33961781].
MYZAP interacts with POLR2I (BioGRID) [PMID 24981860, 26186194, 28514442, 33961781]; POLR2J (BioGRID) [PMID 24981860, 26186194, 28514442, 33961781, 35271311]; POLR2J2 (BioGRID) [PMID 33961781]; POLR2J3 (BioGRID) [PMID 33961781]; POLR2K (BioGRID) [PMID 24981860, 33961781, 35271311]; POLR2L (BioGRID) [PMID 24981860, 26186194, 28514442, 33961781]; POLR3A (BioGRID/HPRD) [PMID 16055720, 24981860]; POLR3B (BioGRID) [PMID 24981860]; POLR3D (BioGRID) [PMID 24981860]; POLR3E (BioGRID) [PMID 24981860]; POLR3H (BioGRID) [PMID 24981860]; POLR3K (BioGRID) [PMID 24981860]; PRKN (BioGRID) [PMID 35256949]; PRNP (BioGRID) [PMID 36543142]; PRPF8 (HPRD) [PMID 16055720]; PSMC2 (IntAct/BioGRID/HPRD) [PMID 16169070]; RAMP1 (BioGRID) [PMID 33961781]; RAPGEF2 (HPRD) [PMID 16055720]; RBM4B (IntAct/BioGRID/HPRD) [PMID 16169070]; RECQL5 (BioGRID) [PMID 24981860, 26186194, 28514442, 33961781]; RND1 (BioGRID) [PMID 30797814]; RNGTT (BioGRID) [PMID 24981860]; RPAP1 (BioGRID) [PMID 24981860, 26186194, 28514442, 33961781]; RPAP2 (BioGRID/HPRD) [PMID 16055720, 24981860, 26186194, 28514442, 33961781, 35271311]; RPAP3 (BioGRID/HPRD) [PMID 16055720, 24981860].
MYZAP interacts with RPGRIP1L (IntAct/BioGRID) [PMID 26638075]; RPL7A (IntAct/BioGRID/HPRD) [PMID 16169070]; RPRD1A (BioGRID) [PMID 24981860, 26186194, 28514442, 33961781]; RPRD1B (BioGRID) [PMID 24981860, 26186194, 28514442, 33961781]; RPRD2 (BioGRID) [PMID 24981860, 33961781]; RPS3A (HPRD) [PMID 16055720]; S100A2 (BioGRID) [PMID 33961781]; SCAF1 (BioGRID) [PMID 24981860]; SCAF4 (BioGRID) [PMID 24981860]; SCMH1 (IntAct/BioGRID/HPRD) [PMID 16169070]; SDC3 (BioGRID) [PMID 33961781]; SHMT2 (BioGRID) [PMID 22658674]; SIVA1 (IntAct/HPRD) [PMID 16169070]; SMARCC1 (HPRD) [PMID 16055720]; SPRR1B (BioGRID) [PMID 24981860]; SRSF7 (HPRD) [PMID 16055720]; SSNA1 (BioGRID) [PMID 26186194, 28514442, 33961781]; STK26 (IntAct) [PMID 16169070]; SUPT6H (BioGRID) [PMID 24981860, 26186194, 28514442, 33961781]; SYCE1 (BioGRID) [PMID 33961781]; THAP1 (IntAct/BioGRID/HPRD) [PMID 16189514]; THRAP3 (HPRD) [PMID 16055720]; UBR2 (BioGRID) [PMID 26186194]; UQCRQ (IntAct/BioGRID/HPRD) [PMID 16169070]; URI1 (BioGRID/HPRD) [PMID 16055720, 24981860].
MYZAP interacts with USP47 (BioGRID) [PMID 26186194, 28514442, 33961781]; UXT (BioGRID) [PMID 24981860]; WBP2 (HPRD) [PMID 16055720]; WDR89 (IntAct/BioGRID/HPRD) [PMID 16169070]; WWP1 (BioGRID) [PMID 33961781]; WWP2 (BioGRID) [PMID 25071155, 31048545, 33961781]; XPO1 (BioGRID) [PMID 26673895]; YBX1 (HPRD) [PMID 16055720]; ZNF410 (IntAct/BioGRID/HPRD) [PMID 16169070]; ZNHIT2 (BioGRID) [PMID 28561026]; ZRANB1 (BioGRID) [PMID 35944360].